Organism: Homo sapiens
Source: Harmonizome dataset CCLE Cell Line Gene Expression Profiles
Set type: cell line
Association: gene-cell line associations by differential expression of gene across cell lines
Measurement: gene expression by microarray

High expression (471):
MRGPRX4, INSL3, PLEKHA4, TMEM229B, EOGT, TSPAN14, PIGH, ITGB3, KIF3C, TMF1, FAM167B, ZBTB20-AS1, SDCBP, APOE, OPRD1, GAPDHS, SDC3, CHCHD3, MRPL44, RPL13A, ZFYVE16, UBA3, MGAT5, VMA12, SDF2,
LURAP1, GSN, MPZ, MTMR9LP, CHCHD6, PRR19, ABCB5, ABCG5, PRR35, ACOT7, SLC26A1, CETP, QDPR, LOC285095, ARL6IP5, DAAM2, TAAR5, MCOLN3, NUP50, SLC67A1-AS, GLB1L, CST2, ROPN1, ARMC5, FAHD2A,
MRGPRG-AS1, SPESP1, SHQ1, LOC100126784, MRPS5, RHBDD3, AMDHD2, DRC5, SAAL1, NAT16, BEST1, MKLN1, MEGF10, TAS2R3, SLC27A1, BIRC7, TRAK2, KIFC3, NLGN1, CPA2, OR8D1, WFDC1, TULP4, ITGB1BP1, C2CD4B,
HSF4, VKORC1, CLCN7, FAM99B, HK2, DDT, TNFRSF14, LZTS1, COPG1, TYRP1, MAG, FAAP24, APOC1, LMX1B, EVX1, IHO1, IL17D, DYNLL1, SENP3, BCAS3, GDF2, LINC00310, TSPAN16, POU5F1P4, LRRC3,
PLN, TRPM5, CAPN3, FRMD4B, CHRNE, BAHD1, TRIM51, WDR81, CATSPERT, CDK2, MTOR, ST8SIA1, IL17B, NLK, TIMM50, RTF2, SLC5A4, MFSD12, COX5B, POLR3K, CLDN20, AP1S2, BAHCC1, DCT, TIMMDC1,
CHST10, SSTR3, IGF2R, ADAMTSL5, CIITA, COL11A2, MCAM, PPT2, SRPRB, BFAR, MTLN, TRIM63, MICAL3, MLANA, ATAD3B, KLF14, APH1B, MREG, TMPRSS5, CCL21, MESD, LOC100506459, SIRAL2, ACSL3, TBC1D7,
LOC100505978, SLC67A1, SLC35E2A, TMCC2, HMG20A, STGC3, BMP15, MRGPRX3, ATP6V1D, RTEL1-TNFRSF6B, RLBP1, APC2, MDH1, MRPS11, ZNF689, LOC100128653, TSPAN3, ST3GAL5, PHYHIP, LINC01587, UBAP1L, CITED1, TMEM51, OR1F2P, PFKFB4,
ZC3H7B, SLC17A6, PLA1A, AKAP11, PMEL, RHOT2, CSH1, THBS2, ZNF70, ZRANB2-AS1, LOC285000, SLC25A11, SLC37A3, EDNRB, GAL3ST2, QPCT, FOXD3, DSCR4, ERCC3, GPN2, SLC13A3, TMED8, DUSP19, GPR137B, EWSAT1,
CCDC134, TPT1, SPATS1, UXS1, TDRD7, SKIC8, CEACAM1, TDRD3, CCDC136, PAGE5, TMEM201, SLC9A3, MAD2L1BP, IFNGR2, EGR3, GJB1, LOC340357, NAV2, EPO, KLF15, ATP6V1F, LRGUK, NR5A1, SLC36A1, FBXO7,
PIGS, GPR143, NEUROG1, ALX4, PCDHA5, MFSD6L, CSPG4, MITF, PCMT1, GJA3, PLA2G6, RYBP, WDR46, GNAT1, BECN1, LOC151174, MMP17, ATOX1, CELA1, CYP27A1, TFPT, TIMP3, PHACTR1, BIN3, DNAJB11,
SLC5A3, SPTBN5, KIN, GJC2, CPN1, GHR, RBP3, LINC00326, ZNF446, EVC, LY6G6F, SCUBE1, GDF15, ILKAP, FFAR1, TAMALIN, C1QB, NEURL2, NHSL1, SDHAF2, ACOT8, MELTF, TTLL7, HDAC10, LAMA1,
SYT6, SNX8, GATAD2A, GNPDA1, LINC00851, KCNJ10, GPAT4, FAM168B, TEX44, CREB3L2, DUSP4, CYP2A7, LINC00520, TRIM62, POLR2F, ATP1A1, CA14, TBC1D20, ANKRD24, DUSP10, TOMM22, OR7C2, SH3TC2, NPAS2, CFAP107,
KCNG3, RCN2, PLEKHO2, ZP4, ENTPD6, SLC22A24, STK10, LDB3, PLXNA1, ZBTB7C-AS2, ZCCHC24, ANO4, OBP2A, ETV5, CLCNKB, ACIN1, EBF3, PYY2, SH3BP5, NRG3, KCNN2, FKRP, CABLES1, LOC100128374, PBDC1,
PLEKHN1, MICOS10, TBC1D14, ZNF503, VGF, PGLYRP1, ZNF654, CYP2W1, BABAM1, OR7A17, TMED1, SLC16A8, BMS1, ANKS1A, IGSF11, TAF1C, SLC45A2, FLJ40288, HTR2B, DDO, CHADL, FSTL5, CORO2B, FARP2, CD40LG,
RP9P, UCN2, MYO10, TBC1D4, CHRNG, C10orf67, PPARGC1A, TMEM190, TACR2, VAT1, TBC1D26, PITX3, UBL3, NDUFS3, S100B, RRP7A, SLC16A6, SDHB, MTCL2, STX7, TRPM1, ATP5PB, HCCAT5, LINC02878, SGK1,
LHFPL2, PRC1, SLC25A5, RAB38, SCAND2P, CRYBB2P1, SERPIND1, DCSTAMP, GPR180, ARRB1, SNX30, CES1P1, OLIG2, P2RX7, LINC00518, CDK5R1, CHRNB2, FRMD1, MMD2, CIT, APOLD1, ITPK1, CTSL, HEY1, PRSS53,
PRM2, ATG4D, CARTPT, PGM1, C3orf22, IGHV3-9, LOC100506504, OTOR, HOXD13, LOC100505498, TLNRD1, PRX, BCAN, FMN2, GLUD2, RPRD1B, PTH2, ROM1, SERPINE2, PLEKHM2, RNF13, TSSK6, MPPED2, SLC66A1, TBC1D10A,
C22orf46P, BAIAP3, LOC283335, TTL, OPN1SW, TP53RK, GLCE, C1QA, TMEM167A, IL13, CCT8L2, LOC100505515, SNX1, XPO4, BNC2, RPF1, SLC4A9, NACC1, PIGK, AP3D1, KDM4D, HLTF, MMP8, AQP7, KCNK13,
TPTE2P6, CTSK, LOC100506526, LPO, RASGRF1, TBC1D16, SLC5A8, ZNF503-AS1, WDR38, C20orf181, RBM28, H1-7, CELA3A, PTCRA, SLC26A6, EXOC3L1, MYL11, SIRPA, MOXD1, SHH, ZACN

Low expression (338):
MAN2B2, CYYR1, PCDHB3, LOC286190, LOC113230, ZNF585B, SCIN, MARCHF1, ESYT3, LINC00470, CDNF, ZNF560, SLC38A1, CYP3A5, LYSMD1, ARPP21, PLA2G3, VAPA, HCG4B, CCDC190, TESK1, KRT24, LHFPL3, ZNF669, DENND11,
SCCPDH, DCX, ARNT, IMPG2, SPATA6L, ELAVL2, DSCAML1, ITGBL1, PPEF2, CATSPERG, ZNF232, CLIC2, GPR34, PRKX, ZNF140, R3HDM4, RASSF10, KRTAP4-1, MICAL2, APPL2, GABRA6, CYTIP, GON4L, OR2H2, SLC9A3-OT1,
AQP4-AS1, LGALS8, IKZF2, CATSPERE, SIMC1, G6PC1, RERG, ST6GAL2, RELN, RPRD2, MFAP5, ZNF554, TSACC, SLC13A1, ANAPC2, ZNF117, PIP5K1A, ZNF385A, TDRP, ABRAXAS2, STAT4, PMS2P1, RUSC1, SCAI, SNORC,
RTL9, OGN, CD46, TG, LOC151760, CBLL1, LINC01148, CACYBP, PP12613, KRTAP9-9, ZNF781, ZNF514, LIMD1, IRAK1BP1, SHISA3, KDM5C, LOC100287576, TRAV25, CTBP1-DT, FGD5, BTBD16, FOLR2, PRR15, ARHGAP19-SLIT1, DMPK,
HORMAD1, NOSTRIN, DEFB132, ZNF583, KLRA1P, ZNF571, STARD6, DEFB127, SLC60A1, SMPX, H2AC16, ERMN, SFRP4, TAFA2, STN1, WDR49, HOXB-AS3, FIZ1, FGD6, SPNS2, SF3B4, LINC01465, MS4A12, THBS3, LARP4,
ARX, RNF41, LINC00309, C2CD2, GNRHR, MTHFD2L, NOA1, DCAF10, ZBTB5, SLC10A2, SEMA4D, IQCH, GGPS1, ZNF398, XKRX, TCF24, FAM221A, MAZ, N4BP2L1, ZRANB1, THAP5, OFD1, PAXX, TRAPPC1, CYSLTR2,
USP5, LOC100652931, CCN6, LOC400692, LOC401463, USP42, PTH2R, NUDT2, PPP2R2D, TAS2R10, CBX8, ZC3H12B, SEC24B-AS1, FAM204A, ZKSCAN1, MEIOC, AQP4, TRAV13-2, HNF1B, PVALB, CXCL13, LINC00330, SCEL, LOC100128164, ZNF713,
USP30, ZNF154, MED23, AGT, NIPSNAP3B, TRIM69, CNOT3, NIT1, RPE65, BANF1, HOPX, DOK5, PPP1R13L, EIF1AY, CDH11, PP2D1, BBLN, SNRNP35, PRCC, MLF2, OR51B5, CCDC7, SOX17, MIA2, STK38,
ATF7, GTF3C4, PRKCA, SPTAN1, DPPA4, C17orf67, CFAP43, ENTPD5, METTL21EP, SMARCB1, ZFP2, JCHAIN, KLF13, GDA, GEMIN8, DLK1, FGL2, SPATA7, ISG20L2, GNPAT, EGLN3, TOP6BL, MTMR8, ZNF16, ASS1,
CPEB2, IRF2BP1, NCOA2, VPS13B, SLC7A14, NCOR1, PDZD8, ASB14, ZNF347, BBS1, RBL2, UBAP1, ZNF607, DACH2, SLC30A8, ZNF442, ZNF286A, ZNF641, KRTAP9-4, ENTPD3, SLC6A14, LRFN1, GPM6A, PSMC2, THSD7A,
KRT6A, UBE2R2, LYRM1, SRPRA, CENATAC, DIABLO, FOXA3, TM7SF2, SLAMF6, NT5C1B, FRRS1L, LATS1, TADA1, MGC16275, PSG11, GUSBP1, PCGF1, LOC100130700, ZNF93, NUP133, CMIP, TUBGCP2, CFL1, ASB17, ZC3H3,
EEFSEC, ABHD18, BTLA, F8, IQCF4P, FHIP1A, ATE1, HLA-DOB, TSBP1, RPL36, EDRF1, SERPINC1, D21S2088E, MEP1B, ZNF138, FAM107B, RASGEF1A, ZNF717, FRS2, PRPS1L1, ZDHHC11, JUND, ADAM12, COP1, C2orf68,
COLGALT2, OTX2-AS1, FAT3, RUFY1, GPR22, ADGRG7, MDH1B, LRRC19, EPYC, PRKG2, COG5, LOC153684, ANOS1, NPY2R, USP43, CCDC89, IGSF5, PWRN2, LRRC4C, NOL4L, AK9, RXFP1, LOC100507389, SNX27, SCN3B,
ZYG11A, PUS10, TFAP4, NUCKS1, CYS1, CFAP69, UBXN11, AMN1, PTPRA, LTBP2, GNGT1, GTF2I, KCND2

Gene list: LN464
Human glioblastoma cell line. (BRENDA Tissue and Enzyme Source Ontology, BTO_0004451)
